Organism: Caenorhabditis elegans
Source: Gene Ontology annotations
Aspect: biological process
Evidence codes: IBA biological aspect of ancestor

Genes annotated directly (2):
- chd-1 (Chromodomain-helicase-DNA-binding protein 1): involved in, IBA
- emb-5 (Suppressor of Ty 6 homolog): involved in, IBA

Further genes annotated to more specific terms (50):
- nap-1
- his-32 (Histone H3)
- his-6 (Histone H3)
- hil-4 (Histone H1.4)
- his-27 (Histone H3)
- hil-8 (H15 domain-containing protein)
- his-67 (Histone H4)
- chaf-2 (CAF1B/HIR1 beta-propeller domain-containing protein)
- hmg-4 (FACT complex subunit SSRP1-A)
- asfl-1 (putative histone chaperone asf-1-like protein)
- his-63 (Histone H3)
- his-25 (Histone H3)
- his-13 (Histone H3)
- his-56 (Histone H4)
- his-28 (Histone H4)
- his-31 (Histone H4)
- spr-2 (Suppressor of presenilin-2)
- his-50 (Histone H4)
- his-64 (Histone H4)
- his-40 (Histone H3)
- hmg-3 (FACT complex subunit ssrp1-B)
- spt-16 (FACT complex subunit spt-16)
- his-26 (Histone H4)
- his-59 (Histone H3)
- his-45 (Histone H3)
- hil-2 (Histone H1.2)
- hil-1 (Histone H1.X)
- his-1 (Histone H4)
- his-14 (Histone H4)
- his-24 (Histone 24)
- his-2 (Histone H3)
- Y73B6A.1 (Protein kinase domain-containing protein)
- unc-85 (putative histone chaperone asf-1)
- his-60 (Histone H4)
- hil-6 (Putative histone H1.6)
- his-10 (Histone H4)
- his-17 (Histone H3)
- his-37 (Histone H4)
- chaf-1 (Chromatin assembly factor 1 subunit A dimerization domain-containing protein)
- lex-1 (Tat-binding homolog 7)
- his-38 (Histone H4)
- hil-5 (Histone H1.5)
- his-9 (Histone H3)
- his-55 (Histone H3)
- hil-3 (Histone H1.3)
- his-5 (Histone H4)
- his-18 (Histone H4)
- his-42 (Histone H3)
- his-49 (Histone H3)
- his-46 (Histone H4)

GO term: nucleosome organization
A process that is carried out at the cellular level which results in the assembly, arrangement of constituent parts, or disassembly of one or more nucleosomes.
Identifier: GO:0034728
Synonyms: nucleosome organisation
Parent terms: is a chromatin remodeling; is a protein-DNA complex organization
Child terms with annotated genes: nucleosome assembly (49); nucleosome disassembly (6)
